myopathy, lactic acidosis, and sideroblastic anemia
Rattus norvegicus, Alliance of Genome Resources disease annotations

A mitochondrial myopathy that is characterized by progressive exercise intolerance manifesting in childhood, onset of sideroblastic anaemia around adolescence, lactic acidaemia, and mitochondrial myopathy.

Identifier: DOID:0080099
Synonyms: HEREDITARY SIDEROBLASTIC ANEMIA WITH MYOPATHY AND LACTIC ACIDOSIS; Mitochondrial myopathy and sideroblastic anemia; MLASA
Parent terms: is a mitochondrial myopathy; is a sideroblastic anemia
Child terms with annotated genes: myopathy, lactic acidosis, and sideroblastic anemia 1 (1); myopathy, lactic acidosis, and sideroblastic anemia 2 (1)
Evidence codes: IEA electronic annotation

Associated genes (1):
- Pus1 (pseudouridine synthase 1): implicated via orthology, IEA based on Pus1 (Mmu)

Further genes annotated to more specific terms (1):
Yars2
